Organism: Mus musculus
Source: Mouse Genome Informatics, Mammalian Phenotype annotations of single-gene genotypes

Genes whose perturbation gives this phenotype (3):
- Tgfb2 (transforming growth factor, beta 2): Tgfb2<tm1Doe>/Tgfb2<tm1Doe> PMID:9217007
- Col2a1 (collagen, type II, alpha 1): Col2a1<tm1.1Ksec>/Col2a1<tm1.1Ksec> PMID:20730911
- Tcof1 (treacle ribosome biogenesis factor 1): Tcof1<tm1Mjd>/Tcof1<+> PMID:10888597

Further genes annotated to more specific terms (5):
Fgfr3, Col27a1, b2b1596Clo, Cask, Vax1

Phenotype: retrognathia
abnormal posterior-shifted positioning of the upper or lower jaw relative to the facial skeleton and soft tissues; a type of malocclusion, that is, misalignment of the teeth caused by abnormal positioning of the jaws; the mandible is more frequently affected than the maxilla
Identifier: MP:0004282
Synonyms: jaw retroposition; receding jaw; recessed jaw; retrognathism
Parent terms: is a abnormal jaw morphology
Child terms with annotated genes: mandibular retrognathia (3); maxillary retrognathia (2)
